# NCIH647 LUNG

Organism: Homo sapiens
Source: Enrichr library Cancer Cell Line Encyclopedia
Set type: genes highly expressed in a cancer cell line relative to other lines
Resource: https://portals.broadinstitute.org/ccle/home

Genes (50):
COL4A6, CDH5, CCL20, DDX10, C6orf58, LITATS1, LINC02915, CXCL5, SMIM43, VSIG1, VNN1, SERPIND1, CSF3, MS4A5, SOX7, CH25H, AGTR1, INSL4, SELP, LINC00326, KHDC1L, SLC6A14, DDX43, HHIPL2, ZC3H12A,
BPIFA2, ADGRL4, LOC100287177, KRT81, TFEC, KRT86, SNHG28, CFP, OOEP, FPR2, DMBT1, LOC100507392, FAM163A, LOC100506272, LOC284561, EML2, TMEM92, CLDN10, BABAM1, TNIP3, BRDT, CXCL6, CXCL3, ECSCR, IL11
